microRNA set: RP11-248G5.8
Species: Homo sapiens
Database: miEAA, NPInter mature

microRNAs (8):
hsa-miR-9-5p, hsa-miR-214-5p, hsa-miR-486-3p, hsa-miR-28-3p, hsa-miR-34a-3p, hsa-miR-493-5p, hsa-miR-186-3p, hsa-miR-34c-5p
